Organism: Danio rerio
Source: Gene Ontology annotations
Aspect: cellular component
Evidence codes: IBA biological aspect of ancestor; IEA electronic annotation

Genes annotated directly (1):
- eps15l1a (epidermal growth factor receptor pathway substrate 15 like 1a): part of, IBA

Genes annotated directly: part of, IEA (4):
cltb, cltca, cltcb, cltcl1

Further genes annotated to more specific terms (5):
- ap2m1a (adaptor related protein complex 2 subunit mu 1a)
- slc18a3b (solute carrier family 18 member 3b)
- ap2a1 (adaptor related protein complex 2 subunit alpha 1)
- slc18a3a (solute carrier family 18 member 3a)
- ap2m1b (adaptor related protein complex 2 subunit mu 1b)

GO term: clathrin coat of coated pit
The coat found on coated pits and the coated vesicles derived from coated pits; comprises clathrin and the AP-2 adaptor complex.
Identifier: GO:0030132
Parent terms: is a clathrin coat; is a plasma membrane protein complex; part of clathrin-coated pit
Child terms with annotated genes: AP-2 adaptor complex (5)
